# Zfp7 (zinc finger protein 7)

Organism: Mus musculus
Source: DoRothEA, low-confidence levels D and E
Confidence scale: A (highest, curated) to E (lowest, predicted from motifs or co-expression)

Confidence E, positive mode of regulation (367):
Zfp945, Clk4, Zfp202, Mettl3, Tmem62, Zkscan6, Pdcd6, Zfp990, Zfp760, Setdb1, Prr22, Thumpd2, Sepsecs, Cirsr, Brd9, Vps33b, Chchd7, Fus, Zfp941, Cog1, LTO1, Trim39, Gid8, Secisbp2, Mtpap,
Zfp791, Cers5, Cnot10, Rmp24, Eif2b4, Kin, Znhit3, Ripk1, Hspbap1, Kansl2, Tbp, Zfp943, Cwf19l1, Nit2, Luc7l2, Rpp14, Golga1, Tmem222, Gabpb1, Coq6, Mrrf, Mcm7, Ddx56, Sap30bp, Cramp1,
Ddx42, Hps4, Zfp979, Tmem138, Eif2b1, Armcx5, Parp6, Zfp655, Gphr, Ddx19a, Zfp978, 5730455P16Rik, Adpgk, Mdc1, Upf3a, Gtf2ird2, Bet1l, Tepsin, Snrnp200, Anapc5, Wdr37, 1110038F14Rik, Nup85, Zfp383, Xab2,
Nol8, Zfp764l1, Sdr39u1, Ngdn, Slc25a14, Fbxo4, Tmco6, Mcrs1, Xpc, Mterf4, Zscan12, Dph7, Rex2, Akap10, Yju2b, Polm, Nrde2, Szt2, Cep95, Fbxl12, Zfp820, Mms19, Ddx17, Vps52, Nol9,
Zfp987, Ttc32, Vma12, Zfp317, Fahd2a, Setd6, Zfp993, Ccnl2, Nae1, Brd1, Ercc3, Hnrnpul2, Snrpa1, Zfp169, Nup107, Gtpbp10, Ppwd1, Zfp446, Mau2, Tada2a, Ptcd1, Mapkapk5, Skic8, Uhrf2, Polr3f,
Osgep, Dhx33, Zbtb8os, Commd3, Zfp989, Relch, Slc35h1, Bud13, Zbtb49, Atg14, Rnf25, Prr3, Trnau1ap, Phf12, Dmac2l, Wdr75, Stx18, Tsen2, Tcerg1, Smim7, Ankzf1, Wdr45, Mlh3, Zc3h10, Alkbh3,
Utp6, Ly6g5b, Ccar2, Rbm45, Ccdc57, Zfp182, Zfp740, Lrig2, Wrap73, Vps11, Exosc2, Edrf1, Gpn2, Zfp986, Dusp28, Coa5, Slc25a17, Aarsd1, Zxdc, Rpain, Tut1, Anapc2, Actr3b, Ccdc174, Fam204a,
Zfp507, Dcaf8, Fbxo38, Trim13, Cdk5rap1, Usp19, Zfp995, Exosc10, Polr2j, Zfp78, Fnbp4, Dhx16, Ddx51, Letmd1, Zfy1, Zfp746, Clk2, Trit1, Nsun5, Khdc4, Exoc1, Rbmx, Rbbp6, Uggt2, Paxip1,
Zfp994, Exoc3, Dennd6a, Mthfd2l, Vps4a, Usp20, Zfp946, Ddx19b, Setd4, Klhdc4, Palb2, Wdr33, Ndufaf6, Mettl17, Tmed4, Ewsr1, Zkscan8, Rpp38, Cdk13, Hspa14, Bap1, Zfp981, Cirbp, Cog2, Mfsd8,
Qrich1, Nfx1, Fam120b, Zc3h8, Ankmy1, Akap8, Anapc7, Kdm1a, Sun1, Zdhhc6, Zscan25, Prkab1, Zfp980, Zfp764, Zfp942, Gigyf1, Scyl3, Whr1, Rars2, Zfp606, Nup214, Borcs8, Tent2, Exosc9, Zfp212,
Polr3c, Zmym6, Zfp263, Zfp992, Mtcp1, Unc50, Zfp61, Rbm26, Zfp988, Dgcr8, Ercc5, Dcun1d2, Gon4l, Lins1, Taf11, Kat14, Ubox5, Trmo, Suv39h1, Vps39, Pabir2, Zfp984, Actr5, Rbis, Zfy2,
Mtg2, Srsf11, Oard1, Gtf3c2, Zscan21, Supv3l1, Irak4, Nup54, Zfp961, Rmp64, Zcchc8, Hmgxb3, Sec22a, Saal1, Rbmxl1, Rxrb, Rbm25, Pan3, Helq, Zfp991, Ankrd49, Cars2, Mtmr14, Prpf3, Pigg,
Gpatch1, Srcap, Sppl2b, Gle1, Idh3b, Aste1, Ints14, Arfgap2, Dido1, Commd4, Nup43, Kansl3, Uspl1, Cdan1, Zfp956, Poc5, Zfp947, Nsmce4a, Zfp839, Tnrc6a, Zfp335, Acbd6, Hars2, Zfp324, Ddx55,
Ermardl2, Sfswap, Zfp944, Tatdn3, Parl, Prpf31, Exosc8, Gorasp1, Aar2, Unkl, Phf7, Rbak, Rragb, Pex1, Ermard, BC025920, Fnta, Angel2, Bivm, Zfp251, Nfs1, Zfp534, Kmt2b, Zscan29, Tubgcp5,
Tjap1, Zfp985, Rcor3, Bbs4, Trmt5, Rnf31, Trmt2a, Pnn, 3110040N11Rik, Zfp612, Rint1, Ilkap, Hdac3, Rslcan18, Slc9a8, Trappc13, Psme3ip1
